Organism: Homo sapiens
Source: miEAA, GO Annotations indirect mature (part 2 of 2)

microRNAs, continued:
hsa-miR-4723-3p, hsa-miR-4723-5p, hsa-miR-4724-3p, hsa-miR-4724-5p, hsa-miR-4725-3p, hsa-miR-4726-3p, hsa-miR-4726-5p, hsa-miR-4727-3p, hsa-miR-4728-3p, hsa-miR-4728-5p, hsa-miR-4729, hsa-miR-4731-5p, hsa-miR-4732-3p, hsa-miR-4732-5p, hsa-miR-4733-3p, hsa-miR-4735-3p, hsa-miR-4735-5p, hsa-miR-4736, hsa-miR-4738-3p, hsa-miR-4739, hsa-miR-4741, hsa-miR-4742-3p, hsa-miR-4742-5p, hsa-miR-4744, hsa-miR-4745-3p,
hsa-miR-4745-5p, hsa-miR-4747-3p, hsa-miR-4747-5p, hsa-miR-4748, hsa-miR-4749-3p, hsa-miR-4750-3p, hsa-miR-4751, hsa-miR-4752, hsa-miR-4753-3p, hsa-miR-4753-5p, hsa-miR-4755-3p, hsa-miR-4755-5p, hsa-miR-4756-3p, hsa-miR-4756-5p, hsa-miR-4757-5p, hsa-miR-4758-3p, hsa-miR-4758-5p, hsa-miR-4759, hsa-miR-4760-3p, hsa-miR-4760-5p, hsa-miR-4761-3p, hsa-miR-4761-5p, hsa-miR-4762-5p, hsa-miR-4763-3p, hsa-miR-4763-5p,
hsa-miR-4764-3p, hsa-miR-4765, hsa-miR-4766-5p, hsa-miR-4767, hsa-miR-4768-3p, hsa-miR-4768-5p, hsa-miR-4769-5p, hsa-miR-4772-3p, hsa-miR-4774-3p, hsa-miR-4774-5p, hsa-miR-4775, hsa-miR-4776-3p, hsa-miR-4777-5p, hsa-miR-4778-3p, hsa-miR-4778-5p, hsa-miR-4779, hsa-miR-4780, hsa-miR-4782-3p, hsa-miR-4782-5p, hsa-miR-4783-5p, hsa-miR-4784, hsa-miR-4786-3p, hsa-miR-4786-5p, hsa-miR-4789-3p, hsa-miR-4789-5p,
hsa-miR-4790-3p, hsa-miR-4791, hsa-miR-4793-3p, hsa-miR-4793-5p, hsa-miR-4794, hsa-miR-4795-3p, hsa-miR-4795-5p, hsa-miR-4796-3p, hsa-miR-4797-3p, hsa-miR-4798-3p, hsa-miR-4798-5p, hsa-miR-4799-5p, hsa-miR-4802-3p, hsa-miR-4804-3p, hsa-miR-483-3p, hsa-miR-483-5p, hsa-miR-484, hsa-miR-485-3p, hsa-miR-485-5p, hsa-miR-486-3p, hsa-miR-486-5p, hsa-miR-488-3p, hsa-miR-488-5p, hsa-miR-490-3p, hsa-miR-490-5p,
hsa-miR-491-3p, hsa-miR-491-5p, hsa-miR-493-5p, hsa-miR-494-3p, hsa-miR-495-3p, hsa-miR-497-3p, hsa-miR-497-5p, hsa-miR-498-5p, hsa-miR-4999-3p, hsa-miR-499a-3p, hsa-miR-499a-5p, hsa-miR-499b-5p, hsa-miR-5000-3p, hsa-miR-5000-5p, hsa-miR-5001-3p, hsa-miR-5001-5p, hsa-miR-5002-3p, hsa-miR-5003-3p, hsa-miR-5003-5p, hsa-miR-5004-5p, hsa-miR-5006-3p, hsa-miR-5006-5p, hsa-miR-5007-5p, hsa-miR-5008-3p, hsa-miR-5008-5p,
hsa-miR-500a-3p, hsa-miR-500a-5p, hsa-miR-500b-3p, hsa-miR-501-5p, hsa-miR-5010-3p, hsa-miR-5010-5p, hsa-miR-5011-3p, hsa-miR-5011-5p, hsa-miR-502-5p, hsa-miR-504-3p, hsa-miR-504-5p, hsa-miR-5047, hsa-miR-505-3p, hsa-miR-505-5p, hsa-miR-506-3p, hsa-miR-506-5p, hsa-miR-507, hsa-miR-508-3p, hsa-miR-508-5p, hsa-miR-5088-3p, hsa-miR-5089-3p, hsa-miR-5089-5p, hsa-miR-509-3-5p, hsa-miR-509-5p, hsa-miR-5093,
hsa-miR-5094, hsa-miR-510-5p, hsa-miR-511-3p, hsa-miR-511-5p, hsa-miR-512-3p, hsa-miR-512-5p, hsa-miR-513a-3p, hsa-miR-513a-5p, hsa-miR-513b-3p, hsa-miR-513b-5p, hsa-miR-513c-3p, hsa-miR-513c-5p, hsa-miR-514b-5p, hsa-miR-515-3p, hsa-miR-515-5p, hsa-miR-516a-3p, hsa-miR-516b-3p, hsa-miR-516b-5p, hsa-miR-517-5p, hsa-miR-5186, hsa-miR-5187-3p, hsa-miR-5187-5p, hsa-miR-5189-3p, hsa-miR-5189-5p, hsa-miR-518a-3p,
hsa-miR-518a-5p, hsa-miR-518b, hsa-miR-518c-3p, hsa-miR-518c-5p, hsa-miR-518d-3p, hsa-miR-518f-3p, hsa-miR-5190, hsa-miR-5192, hsa-miR-5193, hsa-miR-5194, hsa-miR-5195-5p, hsa-miR-5196-3p, hsa-miR-5196-5p, hsa-miR-5197-3p, hsa-miR-5197-5p, hsa-miR-519a-3p, hsa-miR-519b-3p, hsa-miR-519c-3p, hsa-miR-519d-3p, hsa-miR-519d-5p, hsa-miR-519e-3p, hsa-miR-519e-5p, hsa-miR-520a-3p, hsa-miR-520a-5p, hsa-miR-520b-3p,
hsa-miR-520c-3p, hsa-miR-520d-3p, hsa-miR-520d-5p, hsa-miR-520e-3p, hsa-miR-520f-5p, hsa-miR-520g-3p, hsa-miR-520h, hsa-miR-522-3p, hsa-miR-524-5p, hsa-miR-525-5p, hsa-miR-526b-3p, hsa-miR-526b-5p, hsa-miR-527, hsa-miR-532-3p, hsa-miR-532-5p, hsa-miR-539-3p, hsa-miR-539-5p, hsa-miR-541-3p, hsa-miR-541-5p, hsa-miR-542-3p, hsa-miR-543, hsa-miR-544a, hsa-miR-544b, hsa-miR-545-3p, hsa-miR-545-5p,
hsa-miR-548a-3p, hsa-miR-548a-5p, hsa-miR-548aa, hsa-miR-548ab, hsa-miR-548ac, hsa-miR-548ad-5p, hsa-miR-548ae-3p, hsa-miR-548ae-5p, hsa-miR-548ah-3p, hsa-miR-548ah-5p, hsa-miR-548aj-3p, hsa-miR-548aj-5p, hsa-miR-548ak, hsa-miR-548am-3p, hsa-miR-548am-5p, hsa-miR-548an, hsa-miR-548ap-3p, hsa-miR-548ap-5p, hsa-miR-548aq-3p, hsa-miR-548aq-5p, hsa-miR-548ar-3p, hsa-miR-548ar-5p, hsa-miR-548as-3p, hsa-miR-548as-5p, hsa-miR-548at-3p,
hsa-miR-548at-5p, hsa-miR-548au-5p, hsa-miR-548av-3p, hsa-miR-548av-5p, hsa-miR-548aw, hsa-miR-548ay-3p, hsa-miR-548ay-5p, hsa-miR-548az-3p, hsa-miR-548az-5p, hsa-miR-548b-5p, hsa-miR-548bb-3p, hsa-miR-548bb-5p, hsa-miR-548c-3p, hsa-miR-548c-5p, hsa-miR-548d-3p, hsa-miR-548d-5p, hsa-miR-548e-3p, hsa-miR-548e-5p, hsa-miR-548f-3p, hsa-miR-548f-5p, hsa-miR-548g-3p, hsa-miR-548g-5p, hsa-miR-548h-3p, hsa-miR-548h-5p, hsa-miR-548i,
hsa-miR-548j-3p, hsa-miR-548j-5p, hsa-miR-548k, hsa-miR-548l, hsa-miR-548m, hsa-miR-548n, hsa-miR-548o-3p, hsa-miR-548o-5p, hsa-miR-548s, hsa-miR-548t-3p, hsa-miR-548t-5p, hsa-miR-548u, hsa-miR-548v, hsa-miR-548w, hsa-miR-548x-3p, hsa-miR-548x-5p, hsa-miR-548y, hsa-miR-548z, hsa-miR-549a-3p, hsa-miR-550a-3-5p, hsa-miR-550a-5p, hsa-miR-550b-2-5p, hsa-miR-550b-3p, hsa-miR-552-3p, hsa-miR-555,
hsa-miR-557, hsa-miR-5571-5p, hsa-miR-5572, hsa-miR-558, hsa-miR-5580-5p, hsa-miR-5581-3p, hsa-miR-5582-5p, hsa-miR-5583-3p, hsa-miR-5584-5p, hsa-miR-5585-3p, hsa-miR-5586-3p, hsa-miR-5586-5p, hsa-miR-5587-3p, hsa-miR-5589-5p, hsa-miR-559, hsa-miR-5590-3p, hsa-miR-5590-5p, hsa-miR-5591-3p, hsa-miR-5591-5p, hsa-miR-561-3p, hsa-miR-561-5p, hsa-miR-562, hsa-miR-567, hsa-miR-5680, hsa-miR-5681a,
hsa-miR-5681b, hsa-miR-5682, hsa-miR-5683, hsa-miR-5685, hsa-miR-5688, hsa-miR-569, hsa-miR-5690, hsa-miR-5692a, hsa-miR-5692b, hsa-miR-5692c, hsa-miR-5693, hsa-miR-5694, hsa-miR-5695, hsa-miR-5696, hsa-miR-5697, hsa-miR-5698, hsa-miR-5699-3p, hsa-miR-5699-5p, hsa-miR-570-3p, hsa-miR-5700, hsa-miR-5701, hsa-miR-5702, hsa-miR-5703, hsa-miR-5706, hsa-miR-571,
hsa-miR-574-3p, hsa-miR-574-5p, hsa-miR-575, hsa-miR-576-3p, hsa-miR-576-5p, hsa-miR-577, hsa-miR-578, hsa-miR-5787, hsa-miR-579-3p, hsa-miR-580-3p, hsa-miR-580-5p, hsa-miR-581, hsa-miR-582-5p, hsa-miR-583, hsa-miR-584-3p, hsa-miR-585-5p, hsa-miR-587, hsa-miR-588, hsa-miR-589-3p, hsa-miR-590-3p, hsa-miR-590-5p, hsa-miR-591, hsa-miR-593-3p, hsa-miR-593-5p, hsa-miR-595,
hsa-miR-600, hsa-miR-601, hsa-miR-603, hsa-miR-605-3p, hsa-miR-605-5p, hsa-miR-6069, hsa-miR-607, hsa-miR-6071, hsa-miR-6072, hsa-miR-6077, hsa-miR-6079, hsa-miR-608, hsa-miR-6081, hsa-miR-6083, hsa-miR-6085, hsa-miR-6086, hsa-miR-6089, hsa-miR-6090, hsa-miR-612, hsa-miR-6124, hsa-miR-6126, hsa-miR-6127, hsa-miR-6129, hsa-miR-6130, hsa-miR-6131,
hsa-miR-6132, hsa-miR-6133, hsa-miR-6134, hsa-miR-615-3p, hsa-miR-615-5p, hsa-miR-616-5p, hsa-miR-6165, hsa-miR-618, hsa-miR-619-3p, hsa-miR-619-5p, hsa-miR-620, hsa-miR-622, hsa-miR-623, hsa-miR-624-3p, hsa-miR-625-3p, hsa-miR-625-5p, hsa-miR-627-3p, hsa-miR-627-5p, hsa-miR-628-3p, hsa-miR-629-3p, hsa-miR-629-5p, hsa-miR-630, hsa-miR-632, hsa-miR-633, hsa-miR-637,
hsa-miR-638, hsa-miR-639, hsa-miR-641, hsa-miR-642a-3p, hsa-miR-642a-5p, hsa-miR-642b-3p, hsa-miR-646, hsa-miR-647, hsa-miR-648, hsa-miR-6499-3p, hsa-miR-6499-5p, hsa-miR-650, hsa-miR-6501-3p, hsa-miR-6502-3p, hsa-miR-6503-5p, hsa-miR-6504-3p, hsa-miR-6504-5p, hsa-miR-6506-5p, hsa-miR-6507-3p, hsa-miR-6507-5p, hsa-miR-6508-3p, hsa-miR-6509-3p, hsa-miR-651-3p, hsa-miR-651-5p, hsa-miR-6510-5p,
hsa-miR-6511a-5p, hsa-miR-6511b-5p, hsa-miR-6512-3p, hsa-miR-6512-5p, hsa-miR-6513-5p, hsa-miR-6514-3p, hsa-miR-6514-5p, hsa-miR-6515-3p, hsa-miR-6515-5p, hsa-miR-6516-5p, hsa-miR-652-3p, hsa-miR-653-5p, hsa-miR-654-3p, hsa-miR-654-5p, hsa-miR-655-3p, hsa-miR-655-5p, hsa-miR-656-3p, hsa-miR-657, hsa-miR-658, hsa-miR-659-3p, hsa-miR-660-3p, hsa-miR-660-5p, hsa-miR-661, hsa-miR-663a, hsa-miR-664a-3p,
hsa-miR-664a-5p, hsa-miR-664b-3p, hsa-miR-665, hsa-miR-670-3p, hsa-miR-670-5p, hsa-miR-671-5p, hsa-miR-6715b-3p, hsa-miR-6715b-5p, hsa-miR-6716-5p, hsa-miR-6718-5p, hsa-miR-6719-3p, hsa-miR-6720-5p, hsa-miR-6722-3p, hsa-miR-6722-5p, hsa-miR-6726-5p, hsa-miR-6727-3p, hsa-miR-6728-3p, hsa-miR-6728-5p, hsa-miR-6729-3p, hsa-miR-6730-5p, hsa-miR-6731-5p, hsa-miR-6732-3p, hsa-miR-6733-5p, hsa-miR-6734-3p, hsa-miR-6734-5p,
hsa-miR-6735-5p, hsa-miR-6736-5p, hsa-miR-6737-3p, hsa-miR-6737-5p, hsa-miR-6738-3p, hsa-miR-6738-5p, hsa-miR-6739-3p, hsa-miR-6739-5p, hsa-miR-6741-3p, hsa-miR-6742-3p, hsa-miR-6742-5p, hsa-miR-6743-3p, hsa-miR-6743-5p, hsa-miR-6744-3p, hsa-miR-6744-5p, hsa-miR-6745, hsa-miR-6746-3p, hsa-miR-6746-5p, hsa-miR-6747-3p, hsa-miR-6747-5p, hsa-miR-6748-5p, hsa-miR-6749-3p, hsa-miR-675-3p, hsa-miR-675-5p, hsa-miR-6750-5p,
hsa-miR-6751-3p, hsa-miR-6751-5p, hsa-miR-6752-3p, hsa-miR-6752-5p, hsa-miR-6753-3p, hsa-miR-6753-5p, hsa-miR-6754-3p, hsa-miR-6754-5p, hsa-miR-6755-5p, hsa-miR-6756-3p, hsa-miR-6756-5p, hsa-miR-6757-5p, hsa-miR-6758-3p, hsa-miR-6758-5p, hsa-miR-6759-5p, hsa-miR-676-5p, hsa-miR-6760-5p, hsa-miR-6761-5p, hsa-miR-6762-3p, hsa-miR-6762-5p, hsa-miR-6763-3p, hsa-miR-6763-5p, hsa-miR-6764-3p, hsa-miR-6764-5p, hsa-miR-6765-3p,
hsa-miR-6766-3p, hsa-miR-6766-5p, hsa-miR-6768-3p, hsa-miR-6768-5p, hsa-miR-6769a-3p, hsa-miR-6769a-5p, hsa-miR-6769b-3p, hsa-miR-6769b-5p, hsa-miR-6770-5p, hsa-miR-6771-5p, hsa-miR-6773-3p, hsa-miR-6777-3p, hsa-miR-6777-5p, hsa-miR-6778-3p, hsa-miR-6778-5p, hsa-miR-6779-3p, hsa-miR-6779-5p, hsa-miR-6780a-3p, hsa-miR-6780a-5p, hsa-miR-6780b-5p, hsa-miR-6781-5p, hsa-miR-6783-3p, hsa-miR-6783-5p, hsa-miR-6784-5p, hsa-miR-6785-5p,
hsa-miR-6786-3p, hsa-miR-6787-3p, hsa-miR-6787-5p, hsa-miR-6788-5p, hsa-miR-6789-3p, hsa-miR-6789-5p, hsa-miR-6790-3p, hsa-miR-6791-3p, hsa-miR-6791-5p, hsa-miR-6792-3p, hsa-miR-6793-3p, hsa-miR-6794-3p, hsa-miR-6794-5p, hsa-miR-6795-3p, hsa-miR-6795-5p, hsa-miR-6796-3p, hsa-miR-6796-5p, hsa-miR-6797-5p, hsa-miR-6798-3p, hsa-miR-6798-5p, hsa-miR-6799-5p, hsa-miR-6801-3p, hsa-miR-6803-5p, hsa-miR-6804-3p, hsa-miR-6804-5p,
hsa-miR-6806-5p, hsa-miR-6807-3p, hsa-miR-6807-5p, hsa-miR-6808-3p, hsa-miR-6808-5p, hsa-miR-6809-3p, hsa-miR-6809-5p, hsa-miR-6810-3p, hsa-miR-6810-5p, hsa-miR-6811-3p, hsa-miR-6811-5p, hsa-miR-6812-3p, hsa-miR-6812-5p, hsa-miR-6813-5p, hsa-miR-6814-5p, hsa-miR-6815-3p, hsa-miR-6815-5p, hsa-miR-6816-3p, hsa-miR-6816-5p, hsa-miR-6817-3p, hsa-miR-6818-3p, hsa-miR-6818-5p, hsa-miR-6819-5p, hsa-miR-6820-3p, hsa-miR-6820-5p,
hsa-miR-6821-3p, hsa-miR-6822-5p, hsa-miR-6823-3p, hsa-miR-6824-3p, hsa-miR-6825-5p, hsa-miR-6826-3p, hsa-miR-6826-5p, hsa-miR-6827-3p, hsa-miR-6828-3p, hsa-miR-6828-5p, hsa-miR-6829-3p, hsa-miR-6829-5p, hsa-miR-6830-3p, hsa-miR-6830-5p, hsa-miR-6831-5p, hsa-miR-6832-3p, hsa-miR-6833-3p, hsa-miR-6833-5p, hsa-miR-6834-5p, hsa-miR-6835-3p, hsa-miR-6835-5p, hsa-miR-6836-3p, hsa-miR-6836-5p, hsa-miR-6837-3p, hsa-miR-6837-5p,
hsa-miR-6838-5p, hsa-miR-6839-5p, hsa-miR-6840-3p, hsa-miR-6840-5p, hsa-miR-6841-5p, hsa-miR-6842-3p, hsa-miR-6842-5p, hsa-miR-6843-3p, hsa-miR-6844, hsa-miR-6845-3p, hsa-miR-6845-5p, hsa-miR-6846-3p, hsa-miR-6847-3p, hsa-miR-6847-5p, hsa-miR-6848-3p, hsa-miR-6849-3p, hsa-miR-6850-3p, hsa-miR-6851-5p, hsa-miR-6852-3p, hsa-miR-6852-5p, hsa-miR-6853-5p, hsa-miR-6854-3p, hsa-miR-6854-5p, hsa-miR-6855-3p, hsa-miR-6855-5p,
hsa-miR-6856-5p, hsa-miR-6857-3p, hsa-miR-6857-5p, hsa-miR-6859-3p, hsa-miR-6860, hsa-miR-6861-5p, hsa-miR-6865-5p, hsa-miR-6867-3p, hsa-miR-6867-5p, hsa-miR-6868-3p, hsa-miR-6869-5p, hsa-miR-6870-3p, hsa-miR-6870-5p, hsa-miR-6871-3p, hsa-miR-6871-5p, hsa-miR-6872-3p, hsa-miR-6873-3p, hsa-miR-6873-5p, hsa-miR-6874-3p, hsa-miR-6875-3p, hsa-miR-6876-5p, hsa-miR-6878-3p, hsa-miR-6878-5p, hsa-miR-6879-3p, hsa-miR-6879-5p,
hsa-miR-6880-3p, hsa-miR-6880-5p, hsa-miR-6881-3p, hsa-miR-6881-5p, hsa-miR-6882-5p, hsa-miR-6883-3p, hsa-miR-6883-5p, hsa-miR-6884-5p, hsa-miR-6885-3p, hsa-miR-6885-5p, hsa-miR-6886-3p, hsa-miR-6887-3p, hsa-miR-6887-5p, hsa-miR-6888-5p, hsa-miR-6889-5p, hsa-miR-6890-3p, hsa-miR-6890-5p, hsa-miR-6891-3p, hsa-miR-6891-5p, hsa-miR-6892-3p, hsa-miR-6893-5p, hsa-miR-6894-3p, hsa-miR-6894-5p, hsa-miR-6895-3p, hsa-miR-6895-5p,
hsa-miR-7-5p, hsa-miR-708-5p, hsa-miR-7106-3p, hsa-miR-7106-5p, hsa-miR-7107-3p, hsa-miR-7107-5p, hsa-miR-7108-3p, hsa-miR-7108-5p, hsa-miR-7109-5p, hsa-miR-711, hsa-miR-7110-3p, hsa-miR-7110-5p, hsa-miR-7111-3p, hsa-miR-7111-5p, hsa-miR-7112-5p, hsa-miR-7113-3p, hsa-miR-7113-5p, hsa-miR-7114-3p, hsa-miR-7150, hsa-miR-7151-3p, hsa-miR-7152-3p, hsa-miR-7152-5p, hsa-miR-7154-5p, hsa-miR-7155-5p, hsa-miR-7156-3p,
hsa-miR-7157-3p, hsa-miR-7157-5p, hsa-miR-7158-3p, hsa-miR-7158-5p, hsa-miR-7159-3p, hsa-miR-7159-5p, hsa-miR-7160-3p, hsa-miR-7160-5p, hsa-miR-7161-5p, hsa-miR-7162-5p, hsa-miR-744-5p, hsa-miR-758-3p, hsa-miR-759, hsa-miR-760, hsa-miR-761, hsa-miR-762, hsa-miR-764, hsa-miR-765, hsa-miR-766-3p, hsa-miR-766-5p, hsa-miR-767-3p, hsa-miR-767-5p, hsa-miR-769-3p, hsa-miR-769-5p, hsa-miR-770-5p,
hsa-miR-7703, hsa-miR-7704, hsa-miR-7843-5p, hsa-miR-7844-5p, hsa-miR-7845-5p, hsa-miR-7847-3p, hsa-miR-7849-3p, hsa-miR-7850-5p, hsa-miR-7851-3p, hsa-miR-7852-3p, hsa-miR-7853-5p, hsa-miR-7854-3p, hsa-miR-7855-5p, hsa-miR-7974, hsa-miR-7977, hsa-miR-802, hsa-miR-8052, hsa-miR-8054, hsa-miR-8055, hsa-miR-8056, hsa-miR-8057, hsa-miR-8059, hsa-miR-8061, hsa-miR-8062, hsa-miR-8063,
hsa-miR-8064, hsa-miR-8068, hsa-miR-8071, hsa-miR-8073, hsa-miR-8077, hsa-miR-8079, hsa-miR-8080, hsa-miR-8081, hsa-miR-8082, hsa-miR-8083, hsa-miR-8084, hsa-miR-8085, hsa-miR-8087, hsa-miR-8089, hsa-miR-8485, hsa-miR-873-5p, hsa-miR-874-3p, hsa-miR-875-5p, hsa-miR-876-3p, hsa-miR-877-3p, hsa-miR-877-5p, hsa-miR-885-3p, hsa-miR-885-5p, hsa-miR-887-5p, hsa-miR-889-3p,
hsa-miR-890, hsa-miR-891a-3p, hsa-miR-891b, hsa-miR-892a, hsa-miR-892b, hsa-miR-892c-3p, hsa-miR-892c-5p, hsa-miR-9-3p, hsa-miR-9-5p, hsa-miR-920, hsa-miR-922, hsa-miR-92a-1-5p, hsa-miR-92a-2-5p, hsa-miR-92a-3p, hsa-miR-92b-3p, hsa-miR-93-3p, hsa-miR-93-5p, hsa-miR-933, hsa-miR-934, hsa-miR-935, hsa-miR-936, hsa-miR-937-5p, hsa-miR-939-3p, hsa-miR-939-5p, hsa-miR-940,
hsa-miR-941, hsa-miR-942-3p, hsa-miR-942-5p, hsa-miR-943, hsa-miR-944, hsa-miR-9500, hsa-miR-96-5p, hsa-miR-98-3p, hsa-miR-98-5p, hsa-miR-99a-5p, hsa-miR-99b-3p, hsa-miR-99b-5p

microRNA set: RNA polymerase II-specific DNA-binding transcription factor binding (GO:0061629)
